Organism: Aspergillus nidulans FGSC A4
Source: Gene Ontology annotations
Aspect: cellular component
Evidence codes: IBA biological aspect of ancestor

Genes annotated directly (1):
- ANIA_06141 (putative pyridoxal 5'-phosphate synthase pyroB): part of, IBA

GO term: glutaminase complex
A protein complex which is capable of glutaminase activity.
Identifier: GO:1903600
Synonyms: Sno1p-Snz1p
Parent terms: is a catalytic complex
